# three fold arrest WBPhenotype:0000366

Organism: Caenorhabditis elegans
Source: WormEnrichr library Phenotypes WormBase 2018
Set type: genes associated with a phenotype

Genes (15):
- 21ur-2256 (ncRNA)
- 21ur-12336 (ncRNA)
- ceh-43 (Homeobox domain-containing protein;Homeobox protein ceh-43)
- 21ur-6217 (ncRNA)
- 21ur-7052 (ncRNA)
- F10C1.15 (ncRNA)
- 21ur-9109 (ncRNA)
- 21ur-14503 (ncRNA)
- unc-94 (Tropomodulin)
- eps-8 (SAM domain-containing protein;SH3 domain-containing protein)
- Y57G11C.t1 (tRNA-His)
- unc-45 (UNC-45/Cro1/She4 central domain-containing protein)
- ifb-1 (Intermediate filament protein ifb-1)
- 21ur-6759 (ncRNA)
- 21ur-2705 (ncRNA)
